Organism: Drosophila melanogaster
Source: Alliance of Genome Resources disease annotations
Evidence codes: IEA electronic annotation

Associated genes (1):
- mfas (midline fasciclin): implicated via orthology, IEA based on TGFBI (Hsa)

Disease: granular corneal dystrophy 1
A granular corneal dystrophy that is characterized by recurrent erosions and gray crumb-like opacification located in the cornea, proteinaceous rock candy-like deposits in the anterior stroma and subepithelium, and progressive vision loss later in life as deposits move into the central vision, and has material basis in autosomal dominant inheritance of heterozygous mutation of transforming growth factor beta-induced gene located in chromosome 5q31.1, which encodes keratoepithelin. Abnormalities lead to increased protein deposition and disruption of the corneal surface.
Identifier: DOID:0080530
Synonyms: CDGG1; corneal dystrophy granular type; Corneal dystrophy punctate or nodular; GCD1; Granular Corneal Dystrophy, Type I; Groenouw type I corneal dystrophy
Parent terms: is a granular corneal dystrophy
